# autosomal recessive intellectual developmental disorder 66

Organism: Mus musculus
Source: Alliance of Genome Resources disease annotations
Evidence codes: IEA electronic annotation

An autosomal recessive intellectual developmental disorder that is characterized by delayed speech development, neuropsychiatric symptoms, and relatively normal life span and that has material basis in homozygous mutation in the C12ORF4 gene on chromosome 12p13.

Associated genes (1):
- Ferry3 (FERRY endosomal RAB5 effector complex subunit 3): implicated via orthology, IEA based on FERRY3 (Hsa)

Identifier: DOID:0081227
Synonyms: INTELLECTUAL DISABILITY, AUTOSOMAL RECESSIVE 66; mental retardation, autosomal recessive 66; MRT66
Parent terms: is a autosomal recessive intellectual developmental disorder
